Gene set: decreased grooming behavior
Species: Mus musculus (genes given as human orthologs)
Database: Harmonizome dataset MPO Gene-Phenotype Associations
Description: reduced amount of time spent cleaning and/or keeping outward appearance tidy (self, mate or offspring) (Mammalian Phenotype Ontology, MP_0001442)
Link: http://www.informatics.jax.org/searches/Phat.cgi?id=MP:0001442
Set type: phenotype
Association: gene-phenotype associations from phenotyping studies of knockout mice
Measurement: association by various assays depending on phenotype

Genes (20):
CKMT1A, PSTPIP2, EN2, CPLX2, CDH23, GRN, CRHR2, PPT1, ESPN, DDO, CCKBR, SELENOP, OXT, ADCYAP1, CHRNA4, OTC, NDUFS4, DRD3, NMUR2, GRIA2
